Organism: Rattus norvegicus
Source: Gene Ontology annotations
Aspect: biological process
Evidence codes: IEA electronic annotation; ISO sequence orthology

Genes annotated directly (2):
- Myd88 (MYD88, innate immune signal transduction adaptor): acts upstream of or within, ISO
- Rac2 (Rac family small GTPase 2): involved in, IEA; ISO

Further genes annotated to more specific terms (49):
Mdk, Mospd2, Camk1d, Pawr, Il1a, Tirap, Rac1, Fut7, Ednra, Ptger4, C5ar2, C1qbp, Ccl21, Ccr7, Sell, Cxcr2, Fut4, Slamf8, Nod2, Dpp4, C3ar1, Tnfaip6, Perp, C5ar1, Cd99l2,
Thbs4, Il23a, Dnm1l, Edn1, Il1r1, Myo1f, Jam3, Xcl1, Cd74, Cd99, Lbp, Il1b, Dapk2, Adam8, Bst1, Slit2, Nckap1l, Mcu, Dysf, Ptger3, Ccl19, Mpp1, Rtn4, Ripor2

GO term: regulation of neutrophil migration
Any process that modulates the frequency, rate or extent of neutrophil migration.
Identifier: GO:1902622
Parent terms: is a regulation of leukocyte migration
Regulates: regulates neutrophil migration
Child terms with annotated genes: regulation of neutrophil chemotaxis (38); negative regulation of neutrophil migration (5); positive regulation of neutrophil migration (41); regulation of neutrophil extravasation (10)
